Organism: Mus musculus
Source: miEAA, miRPathDB GO Biological process mature

microRNAs (3):
mmu-miR-2861 mmu-miR-1936 mmu-miR-151-5p

microRNA set: organophosphate metabolic process
